CLPP
Homo sapiens, Harmonizome dataset NURSA Protein-Protein Interactions

caseinolytic mitochondrial matrix peptidase proteolytic subunit. The protein encoded by this gene belongs to the peptidase family S14 and hydrolyzes proteins into small peptides in the presence of ATP and magnesium. The protein is transported into mitochondrial matrix and is associated with the inner mitochondrial membrane. [provided by RefSeq, Jul 2008] (NCBI Entrez Gene Database, 8192)

Link: http://www.ncbi.nlm.nih.gov/gene/8192
Set type: interacting protein
Association: protein-protein associations by co-occurrence of proteins in complexes recovered using IP-MS
Measurement: protein complex by immuno-precipitation followed by mass spectrometry

Genes (13):
RABEP2, VPS13B, COX4I1, FGF20, ITPKA, TYK2, AFAP1L2, RFX7, NF1, RFX5, RFXAP, RFXANK, RELA
